Organism: Caenorhabditis elegans
Source: WormEnrichr library KEGG 2019
Set type: genes taking part in a curated pathway

Genes (24):
- upb-1 (Beta-ureidopropionase)
- alh-1 (Aldehyde dehydrogenase domain-containing protein;aldehyde dehydrogenase (NAD(+)))
- dhp-1 (Dihydropyrimidinase 1)
- ech-6 (putative enoyl-CoA hydratase, mitochondrial)
- acdh-8 (medium-chain acyl-CoA dehydrogenase)
- spds-1 (PABS domain-containing protein)
- alh-12 (Aldehyde dehydrogenase domain-containing protein)
- mlcd-1 (Malonyl-CoA decarboxylase, mitochondrial)
- alh-2 (Aldehyde dehydrogenase domain-containing protein)
- alh-8 (putative methylmalonate-semialdehyde/malonate-semialdehyde dehydrogenase)
- acdh-7 (Medium-chain specific acyl-CoA dehydrogenase, mitochondrial)
- alh-11 (Aldehyde dehydrogenase domain-containing protein)
- dpyd-1 (Dihydropyrimidine dehydrogenase)
- alh-5 (Aldehyde dehydrogenase)
- alh-9 (Putative aldehyde dehydrogenase family 7 member A1 homolog)
- ech-1.2 (Trifunctional enzyme subunit alpha, mitochondrial)
- hach-1 (3-hydroxyisobutyryl-CoA hydrolase, mitochondrial)
- unc-25 (Glutamate decarboxylase;Glutamate decarboxylase 1)
- acdh-10 (putative medium-chain specific acyl-CoA dehydrogenase 10, mitochondrial)
- dhp-2 (Dihydropyrimidinase 2)
- alh-4 (Aldehyde dehydrogenase)
- gta-1 (putative 4-aminobutyrate aminotransferase, mitochondrial)
- ech-7 (putative enoyl-CoA hydratase, mitochondrial)
- ech-1.1 (Trifunctional enzyme subunit alpha, mitochondrial)

Gene list: beta-Alanine metabolism
